GO term: citrate transport
Species: Bos taurus
Database: Gene Ontology annotations
Description: The directed movement of citrate, 2-hydroxy-1,2,3-propanetricarboxylate, into, out of or within a cell, or between cells, by means of some agent such as a transporter or pore.
Identifier: GO:0015746
Parent terms: is a tricarboxylic acid transport
Child terms with annotated genes: mitochondrial citrate transmembrane transport (1)
Aspect: biological process
Evidence codes: IBA biological aspect of ancestor; IEA electronic annotation

Genes annotated directly (2):
- SLC13A5 (solute carrier family 13 member 5): involved in, IBA; IEA
- SLC13A2 (solute carrier family 13 member 2): involved in, IEA

Further genes annotated to more specific terms (1):
SLC25A1
